Set: Blepharospasm
Species: Homo sapiens
Database: Enrichr library Rare Diseases AutoRIF Gene Lists
Set type: genes associated with a disease
Resource: https://amp.pharm.mssm.edu/geneshot/

Genes (126):
- ABO (ABO, alpha 1-3-N-acetylgalactosaminyltransferase and alpha 1-3-galactosyltransferase)
- ABR (ABR activator of RhoGEF and GTPase)
- ACE (angiotensin I converting enzyme)
- ADM (adrenomedullin)
- ADO (2-aminoethanethiol dioxygenase)
- AFG3L2 (AFG3 like matrix AAA peptidase subunit 2)
- AFP (alpha fetoprotein)
- AGA (aspartylglucosaminidase)
- AMT (aminomethyltransferase)
- ANG (angiogenin)
- ANO3 (anoctamin 3)
- APCS (amyloid P component, serum)
- APP (amyloid beta precursor protein)
- ARC (activity regulated cytoskeleton associated protein)
- ASL (argininosuccinate lyase)
- ATP13A2 (ATPase cation transporting 13A2)
- ATP2A3 (ATPase sarcoplasmic/endoplasmic reticulum Ca2+ transporting 3)
- ATP7A (ATPase copper transporting alpha)
- ATR (ATR checkpoint kinase)
- ATXN1 (ataxin 1)
- BAD (BCL2 associated agonist of cell death)
- BBS1 (Bardet-Biedl syndrome 1)
- BCR (BCR activator of RhoGEF and GTPase)
- BDNF (brain derived neurotrophic factor)
- BID (BH3 interacting domain death agonist)
- BOLL (boule RNA binding protein)
- C19orf12 (chromosome 19 open reading frame 12)
- CACNA1A (calcium voltage-gated channel subunit alpha1 A)
- CAPN11 (calpain 11)
- CARS1 (cysteinyl-tRNA synthetase 1)
- CASP3 (caspase 3)
- CCS (copper chaperone for superoxide dismutase)
- CD163 (CD163 molecule)
- CD34 (CD34 molecule)
- CD4 (CD4 molecule)
- CFP (complement factor properdin)
- CIDEA (cell death inducing DFFA like effector a)
- CIT (citron rho-interacting serine/threonine kinase)
- CLCN1 (chloride voltage-gated channel 1)
- COIL (coilin)
- CSK (C-terminal Src kinase)
- CTBS (chitobiase)
- CTNS (cystinosin, lysosomal cystine transporter)
- CYP1B1 (cytochrome P450 family 1 subfamily B member 1)
- DAP (death associated protein)
- DRD5 (dopamine receptor D5)
- EDA (ectodysplasin A)
- ERG (ETS transcription factor ERG)
- F8 (coagulation factor VIII)
- FAU (FAU ubiquitin like and ribosomal protein S30 fusion)
- FBXO7 (F-box protein 7)
- FOXC1 (forkhead box C1)
- FRY (FRY microtubule binding protein)
- GAN (gigaxonin)
- GDA (guanine deaminase)
- GNA14 (G protein subunit alpha 14)
- GNAL (G protein subunit alpha L)
- GPI (glucose-6-phosphate isomerase)
- HLA-A (major histocompatibility complex, class I, A)
- HPRT1 (hypoxanthine phosphoribosyltransferase 1)
- IDE (insulin degrading enzyme)
- IGF1R (insulin like growth factor 1 receptor)
- IK (IK cytokine)
- ITCH (itchy E3 ubiquitin protein ligase)
- KY (kyphoscoliosis peptidase)
- LSR (lipolysis stimulated lipoprotein receptor)
- LTBP2 (latent transforming growth factor beta binding protein 2)
- MAL (mal, T cell differentiation protein (MAL blood group))
- MARK2 (microtubule affinity regulating kinase 2)
- MARS1 (methionyl-tRNA synthetase 1)
- MKI67 (marker of proliferation Ki-67)
- MNT (MAX network transcriptional repressor)
- MPG (N-methylpurine DNA glycosylase)
- MPO (myeloperoxidase)
- MSC (musculin)
- MSN (moesin)
- MVD (mevalonate diphosphate decarboxylase)
- MYOC (myocilin)
- MYOD1 (myogenic differentiation 1)
- MYOM1 (myomesin 1)
- NAV1 (neuron navigator 1)
- NDUFV2 (NADH:ubiquinone oxidoreductase core subunit V2)
- NGF (nerve growth factor)
- NMS (neuromedin S)
- NODAL (nodal growth differentiation factor)
- NSF (N-ethylmaleimide sensitive factor, vesicle fusing ATPase)
- OMD (osteomodulin)
- OMG (oligodendrocyte myelin glycoprotein)
- OTC (ornithine transcarbamylase)
- PANK2 (pantothenate kinase 2)
- PARK7 (Parkinsonism associated deglycase)
- PINK1 (PTEN induced kinase 1)
- PLA2G6 (phospholipase A2 group VI)
- POLE (DNA polymerase epsilon, catalytic subunit)
- PRKN (parkin RBR E3 ubiquitin protein ligase)
- RECK (reversion inducing cysteine rich protein with kazal motifs)
- REN (renin)
- RHO (rhodopsin)
- SCN8A (sodium voltage-gated channel alpha subunit 8)
- SKI (SKI proto-oncogene)
- SKP1 (S-phase kinase associated protein 1)
- SNAP25 (synaptosome associated protein 25)
- SNCA (synuclein alpha)
- SPG11 (SPG11 vesicle trafficking associated, spatacsin)
- SPTBN4 (spectrin beta, non-erythrocytic 4)
- SRF (serum response factor)
- SRI (sorcin)
- STAR (steroidogenic acute regulatory protein)
- SYNGAP1 (synaptic Ras GTPase activating protein 1)
- TEK (TEK receptor tyrosine kinase)
- THAP1 (THAP domain containing 1)
- TIMM8A (translocase of inner mitochondrial membrane 8A)
- TLE5 (TLE family member 5, transcriptional modulator)
- TNC (tenascin C)
- TNF (tumor necrosis factor)
- TOR1A (torsin family 1 member A)
- TOR2A (torsin family 2 member A)
- TOX (thymocyte selection associated high mobility group box)
- TRPV4 (transient receptor potential cation channel subfamily V member 4)
- TSR1 (TSR1 ribosome maturation factor)
- TSR2 (TSR2 ribosome maturation factor)
- TTPA (alpha tocopherol transfer protein)
- UBC (ubiquitin C)
- UNC13B (unc-13 homolog B)
- VIP (vasoactive intestinal peptide)
- VPS13C (vacuolar protein sorting 13 homolog C)
